Transcription factor: ZFP62 (ZFP62 zinc finger protein)
Species: Homo sapiens
Database: ChEA3 tissue library, endocrine glands
Content: genes co-expressed with the factor in samples of this tissue

Co-expressed genes (300):
GOLGB1, C2CD5, MTR, DCAF8, ZNF84, MARF1, TSGA10, GTF2I, TSHR, CTNND1, MYO5C, MAGI1, NT5C2, POLI, GLG1, LRIG3, NEBL, NTRK2, BCL2, TRAK1, PTPN13, HSD17B4, ADD3, SLC20A2, GPRASP1,
PBX1, USP54, FOCAD, DDX17, SORT1, PTPN21, SH3BGRL2, SETX, TOP2B, RBL2, RALGAPA2, SPTLC3, CELSR2, GRHL2, WDR72, SPECC1L, CHD6, TG, RRBP1, PLEKHH1, DOCK1, TRIM2, PCM1, NR3C2, RORC,
JADE1, PARP8, EPB41L4B, ZNF740, SYNE2, HIRA, NSD1, ITPR1, CRYBG3, GOLGA8N, FHDC1, LRP2, FGFR2, ASAH1, ATXN7L3B, STXBP5L, ERLIN2, SLC39A11, TTC3, WASH5P, UTRN, TRMT9B, PRMT9, SLC2A10, CABIN1,
ADGRA3, PAX8, SLC26A4, PRKCQ, ZFYVE9, CREB3L2, SCUBE3, SNED1, PJA2, CMTM4, PRDM11, IYD, ITGA9, BMP7, EPM2AIP1, CTD-2553L13.7, THADA, BLTP1, PTPRM, CCDC187, PIK3CB, AFF1, AMY2B, SORL1, RP11-1264N5.1,
SACM1L, RNF144B, YLPM1, OLFML2A, RP11-317B17.4, AHCYL2, SPG11, ELMO1, SNX1, PFKFB2, FOXE1, LTBP2, MATN2, ALPK1, PDIK1L, MPPED2, PAN2, ZBTB7C, UNC5C, ZNF148, ZMAT4, ARID1B, FRAS1, LRIG1, CPLANE1,
LRP8, RANBP2, LIPG, MAP3K1, RP11-848G14.5, URI1, EIF4B, ATP8A1, PDE8B, WWOX, CTAGE4, FBXO25, CLN5, RBM12B, LRBA, GLUL, ZNF10, DPY19L2, NMNAT1P1, ARHGAP31, PDIA3, POGZ, CUBN, SMARCA2, TMTC2,
FBXO34, REV1, SSR1P1, ITSN2, CCDC85A, KIAA1671, SLC4A4, ZNF33A, APMAP, KLHL3, CDON, IFT140, ARHGEF5, PLXNA2, RNF38, DICER1, ZMAT1, OCLN, SECISBP2, DMTF1, PRR15L, DZIP3, DYNC2I1, RP11-529A4.4, EPHA3,
IRS4, VEZT, PLPP3, ZNF214, SASH1, SPTAN1, CAPN7, RYR2, COL4A3, ID4, FAN1, SETD3, TASOR, DOP1A, RABGAP1, SLC35E2B, SETD5, AKAP1, DOCK3, VPS13D, HEG1, ZNF300P1, COL4A5, RFTN1, RP11-403I13.10,
XPC, KAT6B, SLC1A1, TTC3P1, EIF3L, MATR3, PATJ, SLFN11, ZNF132, IPCEF1, APBB2, SUCLG2, HECTD4, RAPGEF2, AFDN, ST3GAL1, CEP128, GTF3C1, KIT, BPTF, AKT2, DMXL1, GLCCI1, AC124312.1, ZNF334,
N4BP2, FYCO1, KSR1, FARP1, RECQL5, WSCD2, IFT172, MAGI3, GPR107, TRANK1, HOMER1, DIO2, CDH1, STARD13, SYTL3, CCNI, USP20, F11R, NBR1, GTF2IRD2B, AC009237.17, AC009238.7, TXNDC11, OR2A13P, RIOX2,
MBTPS1, NHLRC3, TARBP1, AC009237.11, VEGFA, AC104058.1, HECTD1, TMT1A, EPB41L5, ERVW-1, DNM1P47, CTBP2, SORBS2, AC012358.4, NFIA, PPFIBP2, MTERF4, MON2, SPIN1, CMAHP, KLHL14, CSGALNACT1, PUM2, HSD17B3, DTNB,
ACP6, KLHL9, ARHGEF34P, MLLT10, KDM1B, ATP8B1, GALNT18, UNC13B, SULF1, TDRD5, ARAP2, NEK11, NKTR, ZNF736, ABAT, KDM4C, ZMYND11, ALDH5A1, DNAH6, CTD-2182N23.1, CBR4, PIK3R4, CTC-493P15.2, AC026348.1, WDR7
